response to ketone
Gallus gallus, Gene Ontology annotations

A response that results in a state of tolerance to ketone.

Identifier: GO:1901654
Parent terms: is a response to oxygen-containing compound
Child terms with annotated genes: response to progesterone (15); response to vitamin K (4); response to testosterone (4); response to prostaglandin E (5); response to cycloheximide (1); response to corticosterone (6); response to cortisol (3); response to methylglyoxal (5); response to dexamethasone (7); response to prostaglandin D (1); response to rapamycin (1); response to fenofibrate (1); cellular response to ketone (31); response to aldosterone (4); response to forskolin (7); response to phorbol 13-acetate 12-myristate (1)
Aspect: biological process
Evidence codes: IEA electronic annotation

Genes annotated directly (1):
- NR3C1 (nuclear receptor subfamily 3 group C member 1): involved in, IEA

Further genes annotated to more specific terms (57):
NKX3-1 SLC2A1 HAGH AKAP8 ZP3 KLF9 PGR SLIT3 ABHD2 BPIFB2 WNK4 HSPA2 VPS54 NR1H3 ADCY3 TFAP4 TGFBR2 AHR1A ABCB1 ADCY5 UBE3A A0A8V0ZGA5 YAP1 TGFB3 SLC12A3
PCK2 PARK7 TGFB2 ADCY6 SPP1 EXFABP HAGHL SPINK5 AQP1 PNKD OVALX AR BGLAP STK39 LOC107055388 PTGER2 POSTN PCK1 SLIT2 CFTR PDDC1 LARP1 LOC107051813 GNAI1 BGLAPL
WBP2 OVAL SFRP1 TAS2R7 SLC5A5 GAS6 HSP90AA1
